DISC1 (Homo sapiens): relations recorded in curated interaction databases (part 1 of 2)

DISC1 interacts with AARS1 (IntAct) [PMID 31413325]; AARS2 (IntAct/BioGRID) [PMID 29961565]; ABCA1 (IntAct) [PMID 31413325]; ABCA8 (IntAct) [PMID 31413325]; ABCB7 (IntAct/BioGRID) [PMID 29961565]; ABI2 (IntAct/BioGRID) [PMID 32296183]; ABTB1 (IntAct) [PMID 31413325]; ACADM (IntAct/BioGRID) [PMID 29961565]; ACTA2 (IntAct) [PMID 31413325]; ACTB (IntAct) [PMID 29961565, 31413325]; ACTBL2 (IntAct/BioGRID) [PMID 29961565]; ACTC1 (IntAct/BioGRID) [PMID 29961565]; ACTG1 (IntAct/BioGRID) [PMID 17043677, 31413325]; ACTN1 (IntAct/BioGRID) [PMID 29961565]; ACTN2 (BIND/IntAct/BioGRID/HPRD) [PMID 12812986, 31413325]; ADAM23 (IntAct) [PMID 31413325]; ADGRL1 (IntAct) [PMID 31413325]; ADO (IntAct/BioGRID) [PMID 32296183]; AFF3 (IntAct) [PMID 31413325]; AGBL4 (BioGRID) [PMID 33961781]; AGRN (IntAct/BioGRID) [PMID 29961565]; AGTPBP1 (IntAct/BioGRID) [PMID 17043677, 31413325]; AIMP2 (IntAct/BioGRID) [PMID 29961565, 32296183]; AIRIM (IntAct/BioGRID) [PMID 32296183]; AK3 (IntAct/BioGRID) [PMID 29961565].
DISC1 interacts with AKAP10 (IntAct) [PMID 31413325]; AKAP11 (IntAct) [PMID 31413325]; AKAP6 (IntAct/BioGRID) [PMID 17043677, 31413325]; AKAP9 (BIND/IntAct/BioGRID) [PMID 14623284, 17043677, 29961565, 31413325]; AKR7A2 (IntAct) [PMID 31413325]; ALMS1 (IntAct/BioGRID) [PMID 31413325, 33961781]; ALYREF (IntAct/BioGRID) [PMID 29961565]; AMOT (BioGRID) [PMID 32296183]; ANGEL1 (IntAct/BioGRID) [PMID 31413325, 33961781]; ANK2 (IntAct) [PMID 29961565]; ANK3 (IntAct) [PMID 31413325]; ANKHD1 (IntAct/BioGRID) [PMID 12812986, 33961781]; ANKRD12 (IntAct) [PMID 31413325]; ANKRD28 (IntAct/BioGRID) [PMID 29961565]; ANKRD36 (IntAct) [PMID 31413325]; ANXA2 (IntAct/BioGRID) [PMID 29961565]; AP1M1 (IntAct/BioGRID) [PMID 32296183]; AP2B1 (IntAct) [PMID 31413325]; AP4B1 (BioGRID) [PMID 33961781]; AP4E1 (BioGRID) [PMID 33961781]; AP4M1 (BioGRID) [PMID 33961781]; AP4S1 (BioGRID) [PMID 33961781]; APC2 (IntAct) [PMID 31413325]; APLP1 (BIND) [PMID 14623284]; APLP2 (IntAct/BioGRID) [PMID 29961565].
DISC1 interacts with ARF3 (IntAct) [PMID 29961565]; ARFGEF1 (IntAct) [PMID 31413325]; ARFIP2 (IntAct) [PMID 31413325]; ARGLU1 (IntAct) [PMID 31413325]; ARHGAP35 (IntAct) [PMID 31413325]; ARHGEF11 (BIND/IntAct) [PMID 14623284, 31413325]; ARHGEF4 (IntAct) [PMID 31413325]; ARID1A (IntAct) [PMID 31413325]; ARIH2 (IntAct/BioGRID) [PMID 17043677, 31413325]; ARL4D (BIND) [PMID 14623284]; ARMC7 (IntAct/BioGRID) [PMID 32296183]; ARPC4 (IntAct/BioGRID) [PMID 29961565]; ARRB1 (IntAct) [PMID 31413325]; ARSF (IntAct) [PMID 31413325]; ASB3 (IntAct/BioGRID) [PMID 28514442, 31413325, 33961781]; ASCC3 (IntAct) [PMID 31413325]; ATF4 (BIND/IntAct/BioGRID/HPRD) [PMID 12812986, 14623284, 31413325]; ATF5 (BIND/IntAct/BioGRID/HPRD) [PMID 12812986]; ATF7IP (BIND/IntAct/BioGRID/HPRD) [PMID 12812986]; ATG9A (BioGRID) [PMID 34369648]; ATP13A1 (IntAct/BioGRID) [PMID 29961565]; ATP5F1B (IntAct) [PMID 31413325]; ATP6V1B2 (IntAct) [PMID 31413325]; ATP6V1D (IntAct) [PMID 31413325]; ATRNL1 (IntAct) [PMID 31413325].
DISC1 interacts with ATRX (IntAct) [PMID 31413325]; ATXN10 (IntAct) [PMID 31413325]; AVL9 (IntAct) [PMID 31413325]; B4GALNT4 (IntAct) [PMID 31413325]; BAG2 (IntAct/BioGRID) [PMID 32296183]; BAIAP2 (IntAct) [PMID 31413325]; BBS2 (IntAct) [PMID 31413325]; BCAS2 (BioGRID) [PMID 33961781]; BCL2A1 (BIND) [PMID 14623284]; BECN1 (IntAct) [PMID 31413325]; BEX3 (IntAct) [PMID 31413325]; BFSP1 (IntAct) [PMID 31413325]; BFSP2 (IntAct/BioGRID) [PMID 32296183]; BICD1 (IntAct/BioGRID) [PMID 17043677, 31413325]; BIRC6 (IntAct) [PMID 31413325]; BLTP3B (IntAct) [PMID 31413325]; BMT2 (IntAct) [PMID 31413325]; BORCS6 (IntAct/BioGRID) [PMID 26186194, 28514442, 32296183, 33961781]; BRD1 (IntAct/BioGRID) [PMID 32296183]; BRK1 (BioGRID) [PMID 33961781]; BTBD1 (IntAct) [PMID 31413325]; BTBD2 (IntAct) [PMID 31413325]; C1R (IntAct) [PMID 31413325]; C1orf216 (IntAct) [PMID 31413325]; C2CD6 (IntAct/BioGRID) [PMID 32296183].
DISC1 interacts with C8orf33 (IntAct/BioGRID) [PMID 32296183]; C8orf76 (BioGRID) [PMID 33961781]; CADPS (IntAct) [PMID 31413325]; CALD1 (IntAct/BioGRID) [PMID 29961565]; CALM1 (IntAct/BioGRID) [PMID 29961565]; CALM2 (BioGRID) [PMID 29961565]; CALM3 (BioGRID) [PMID 29961565]; CAP1 (IntAct) [PMID 31413325]; CAP2 (IntAct) [PMID 31413325]; CAPZA1 (IntAct/BioGRID) [PMID 29961565]; CAPZB (IntAct/BioGRID) [PMID 29961565]; CARD9 (IntAct/BioGRID) [PMID 32296183]; CAT (IntAct/BioGRID) [PMID 29961565]; CCDC102B (IntAct/BioGRID) [PMID 32296183]; CCDC13 (IntAct/BioGRID) [PMID 32296183]; CCDC136 (IntAct/BioGRID) [PMID 17043677, 31413325]; CCDC141 (IntAct/BioGRID/HPRD) [PMID 12812986, 20956536]; CCDC186 (IntAct) [PMID 31413325]; CCDC197 (IntAct/BioGRID) [PMID 32296183]; CCDC22 (BioGRID) [PMID 33961781]; CCDC24 (IntAct/BioGRID) [PMID 17043677, 31413325]; CCDC40 (IntAct) [PMID 31413325]; CCDC57 (IntAct/BioGRID) [PMID 31413325, 32296183]; CCDC88A (IntAct/BioGRID) [PMID 17043677, 31413325]; CCDC90B (IntAct) [PMID 31413325].
DISC1 interacts with CCDC92 (IntAct/BioGRID) [PMID 32296183]; CCHCR1 (IntAct/BioGRID) [PMID 32296183]; CCNDBP1 (IntAct) [PMID 31413325]; CCSAP (IntAct) [PMID 31413325]; CDC16 (IntAct/BioGRID) [PMID 28514442, 33961781]; CDC23 (IntAct/BioGRID) [PMID 32296183]; CDC37 (IntAct/BioGRID) [PMID 32296183]; CDC42BPA (IntAct) [PMID 31413325]; CDC42BPB (IntAct) [PMID 31413325]; CDC5L (IntAct/BioGRID) [PMID 17043677, 31413325]; CDC7 (IntAct) [PMID 31413325]; CDK13 (IntAct) [PMID 31413325]; CDK5RAP3 (IntAct/BioGRID) [PMID 17043677, 31413325]; CDKL3 (IntAct/BioGRID) [PMID 32296183]; CELA1 (IntAct/BioGRID) [PMID 28514442]; CENPF (IntAct) [PMID 31413325]; CEP126 (IntAct/BioGRID) [PMID 12812986]; CEP162 (IntAct) [PMID 31413325]; CEP164 (BioGRID) [PMID 33961781]; CEP170 (IntAct/BioGRID) [PMID 17043677, 29961565, 31413325, 33961781]; CEP290 (BIND/IntAct) [PMID 14623284, 31413325]; CEP350 (IntAct/BioGRID) [PMID 31413325, 33961781]; CEP43 (BioGRID) [PMID 33961781]; CEP44 (BioGRID) [PMID 33961781]; CEP57 (IntAct/BioGRID) [PMID 32296183, 33961781].
DISC1 interacts with CEP57L1 (IntAct/BioGRID) [PMID 17043677, 31413325]; CEP63 (IntAct/BioGRID) [PMID 12812986, 17043677, 31413325]; CEP70 (IntAct) [PMID 31413325]; CEP89 (IntAct) [PMID 31413325]; CFAP206 (IntAct/BioGRID) [PMID 32296183]; CFAP91 (IntAct) [PMID 31413325]; CHPF (IntAct) [PMID 31413325]; CIT (IntAct/BioGRID/HPRD) [PMID 12506198, 29961565]; CKAP4 (IntAct/BioGRID) [PMID 29961565]; CKB (IntAct) [PMID 31413325]; CLASP1 (IntAct) [PMID 31413325]; CLEC16A (BioGRID) [PMID 36538041]; CLEC3B (IntAct) [PMID 31413325]; CLTC (IntAct) [PMID 31413325]; CLU (IntAct/BioGRID) [PMID 17043677, 31413325]; CNOT10 (IntAct) [PMID 31413325]; CNOT2 (IntAct) [PMID 31413325]; CNOT3 (IntAct) [PMID 31413325]; CNOT7 (IntAct) [PMID 29961565]; CNTN1 (IntAct) [PMID 31413325]; CNTRL (IntAct) [PMID 31413325]; COG5 (IntAct) [PMID 31413325]; COL1A1 (IntAct) [PMID 31413325]; COL1A2 (IntAct) [PMID 31413325]; COL3A1 (IntAct) [PMID 31413325].
DISC1 interacts with COL4A1 (BioGRID) [PMID 12812986]; COL6A1 (IntAct) [PMID 31413325]; COL6A2 (IntAct) [PMID 12812986]; COL8A1 (IntAct/BioGRID) [PMID 29961565]; COLGALT2 (IntAct/BioGRID) [PMID 29961565]; COPB1 (IntAct) [PMID 31413325]; COPS5 (IntAct) [PMID 31413325]; COPS6 (IntAct) [PMID 31413325]; COPS7A (IntAct) [PMID 31413325]; COPS8 (IntAct) [PMID 31413325]; CORO1C (IntAct/BioGRID) [PMID 29961565]; CPD (IntAct) [PMID 31413325]; CPLANE1 (IntAct) [PMID 31413325]; CPSF7 (IntAct/BioGRID) [PMID 29961565]; CRMP1 (BioGRID) [PMID 22798627]; CRNKL1 (IntAct) [PMID 17043677, 31413325]; CRTAP (IntAct/BioGRID) [PMID 29961565]; CRYAA (IntAct/BioGRID) [PMID 29961565]; CRYAB (IntAct/BioGRID) [PMID 29961565]; CRYBA4 (IntAct/BioGRID) [PMID 28514442]; CRYBB1 (IntAct/BioGRID) [PMID 29961565]; CRYGC (IntAct/BioGRID) [PMID 29961565]; CSDE1 (IntAct) [PMID 31413325]; CSMD2 (IntAct) [PMID 31413325]; CSNK2B (IntAct) [PMID 31413325].
DISC1 interacts with CSTF1 (IntAct) [PMID 29961565]; CTNNA1 (IntAct) [PMID 31413325]; CTNNA3 (IntAct/BioGRID) [PMID 32296183]; CTNND1 (IntAct) [PMID 31413325]; CTNND2 (IntAct) [PMID 31413325]; CTR9 (IntAct) [PMID 29961565, 31413325]; CTSB (IntAct) [PMID 31413325]; CTSD (IntAct/BioGRID) [PMID 29961565]; CUL4B (IntAct) [PMID 31413325]; CWF19L2 (IntAct/BioGRID) [PMID 32296183]; CYFIP2 (IntAct) [PMID 31413325]; CYTH1 (IntAct) [PMID 31413325]; DACT1 (IntAct) [PMID 31413325]; DAXX (IntAct) [PMID 31413325]; DBN1 (IntAct/BioGRID) [PMID 29961565]; DCAF7 (IntAct) [PMID 29961565]; DCC (IntAct) [PMID 31413325]; DCK (IntAct/BioGRID) [PMID 29961565]; DCLK1 (IntAct) [PMID 31413325]; DCTN1 (IntAct/BioGRID) [PMID 17043677, 31413325]; DCTN2 (IntAct/BioGRID) [PMID 17043677, 31413325]; DDX1 (IntAct/BioGRID) [PMID 29961565]; DDX17 (IntAct) [PMID 31413325]; DDX20 (IntAct) [PMID 31413325]; DDX23 (IntAct/BioGRID) [PMID 29961565].
DISC1 interacts with DDX42 (IntAct/BioGRID) [PMID 29961565]; DDX5 (IntAct) [PMID 31413325]; DDX6 (IntAct/BioGRID) [PMID 32296183]; DHCR24 (IntAct) [PMID 31413325]; DHX16 (IntAct) [PMID 31413325]; DHX36 (IntAct/BioGRID) [PMID 29961565, 31413325]; DHX38 (IntAct/BioGRID) [PMID 29961565]; DIP2B (IntAct) [PMID 31413325]; DIS3 (IntAct) [PMID 31413325]; DIXDC1 (IntAct) [PMID 31413325]; DLC1 (IntAct) [PMID 31413325]; DLG1 (IntAct/BioGRID) [PMID 29961565]; DLGAP4 (IntAct) [PMID 31413325]; DMAP1 (IntAct) [PMID 31413325]; DMBT1 (IntAct) [PMID 29961565]; DMD (IntAct/BioGRID) [PMID 17043677, 31413325]; DMTN (BIND) [PMID 14623284]; DMXL2 (IntAct) [PMID 31413325]; DNAH10 (IntAct) [PMID 31413325]; DNAH7 (IntAct) [PMID 29961565]; DNAJA1 (IntAct/BioGRID) [PMID 29961565]; DNAJC7 (IntAct/BioGRID) [PMID 17043677, 31413325]; DNM2 (IntAct) [PMID 31413325]; DNM3 (IntAct) [PMID 31413325]; DOCK7 (IntAct) [PMID 31413325].
DISC1 interacts with DPF1 (IntAct) [PMID 31413325]; DPYSL2 (IntAct/BioGRID) [PMID 17043677, 31413325]; DPYSL3 (IntAct/BioGRID) [PMID 17043677, 31413325]; DRD2 (IntAct) [PMID 32493513]; DRP2 (IntAct) [PMID 31413325]; DSP (IntAct) [PMID 31413325]; DST (IntAct/BioGRID) [PMID 17043677, 31413325]; DTD1 (IntAct) [PMID 29961565]; DUSP16 (BioGRID) [PMID 33961781]; DYNC1H1 (IntAct/BioGRID) [PMID 17043677, 31413325]; DYNC1I1 (IntAct/BioGRID) [PMID 28514442, 33961781]; ECD (IntAct) [PMID 31413325]; EDEM3 (IntAct) [PMID 31413325]; EDRF1 (IntAct) [PMID 31413325]; EEF2 (IntAct/BioGRID) [PMID 17043677, 31413325]; EFHC1 (IntAct) [PMID 31413325]; EIF2AK1 (IntAct) [PMID 31413325]; EIF3H (BIND/IntAct/BioGRID/HPRD) [PMID 12812986, 17043677, 31413325]; EIF3L (IntAct) [PMID 31413325]; EIF4A3 (IntAct/BioGRID) [PMID 32296183]; EIF4G1 (IntAct) [PMID 31413325]; EIF4G3 (IntAct) [PMID 31413325]; EIF4H (IntAct) [PMID 29961565]; ELOA (IntAct) [PMID 31413325]; ELP1 (IntAct) [PMID 31413325].
DISC1 interacts with EMC1 (IntAct/BioGRID) [PMID 29961565]; EMSY (IntAct/BioGRID) [PMID 32296183]; ENC1 (IntAct) [PMID 31413325]; EPB41L3 (IntAct/BioGRID) [PMID 29961565, 31413325]; ERC1 (IntAct) [PMID 31413325]; ERLIN1 (IntAct/BioGRID) [PMID 29961565]; EWSR1 (IntAct/BioGRID) [PMID 29961565]; EXOC1 (IntAct/BioGRID) [PMID 17043677, 31413325]; EXOC2 (IntAct) [PMID 31413325]; EXOC4 (IntAct/BioGRID) [PMID 17043677, 31413325]; EXOC7 (IntAct/BioGRID) [PMID 17043677, 31413325]; EZH2 (IntAct) [PMID 31413325]; FAM120A (IntAct/BioGRID) [PMID 29961565]; FAM184B (IntAct) [PMID 31413325]; FAM83H (BioGRID) [PMID 33961781]; FAM98B (IntAct) [PMID 31413325]; FASTKD5 (IntAct) [PMID 31413325]; FAT1 (IntAct) [PMID 29961565]; FBH1 (IntAct) [PMID 31413325]; FBLN5 (BioGRID) [PMID 33961781]; FBN2 (IntAct/BioGRID) [PMID 29961565]; FBXO11 (IntAct) [PMID 31413325]; FBXO34 (IntAct/BioGRID) [PMID 31413325, 32296183]; FBXO41 (IntAct/BioGRID) [PMID 17043677, 31413325]; FBXW7 (BioGRID) [PMID 28727686].
DISC1 interacts with FEM1A (IntAct) [PMID 31413325]; FERMT2 (IntAct) [PMID 31413325]; FEZ1 (BioGRID/HPRD) [PMID 12874605]; FIP1L1 (IntAct) [PMID 29961565]; FLACC1 (IntAct/BioGRID) [PMID 32296183]; FLII (IntAct/BioGRID) [PMID 29961565]; FLNA (IntAct/BioGRID) [PMID 29961565]; FLOT1 (IntAct/BioGRID) [PMID 29961565]; FLOT2 (IntAct/BioGRID) [PMID 29961565]; FMNL2 (IntAct) [PMID 31413325]; FN1 (IntAct/BioGRID) [PMID 29961565]; FNDC3B (IntAct/BioGRID) [PMID 29961565]; FOXP1 (IntAct) [PMID 29961565]; FRYL (IntAct/BioGRID) [PMID 17043677, 31413325]; FSD1 (BioGRID) [PMID 33961781]; FTL (IntAct) [PMID 31413325]; GABARAPL1 (IntAct/BioGRID) [PMID 32296183]; GALNT11 (IntAct) [PMID 31413325]; GAS2L2 (IntAct/BioGRID) [PMID 32296183]; GAS8 (IntAct/BioGRID) [PMID 32296183]; GATAD2B (IntAct/BioGRID) [PMID 29961565, 31413325]; GATM (IntAct) [PMID 31413325]; GCC1 (IntAct/BioGRID) [PMID 32296183]; GDI1 (IntAct) [PMID 31413325]; GEM (IntAct/BioGRID) [PMID 32296183].
DISC1 interacts with GET3 (IntAct/BioGRID) [PMID 29961565]; GIT1 (IntAct) [PMID 31413325]; GLUL (IntAct) [PMID 31413325]; GLYR1 (IntAct/BioGRID) [PMID 29961565]; GNB1 (IntAct/BioGRID) [PMID 17043677, 29961565, 31413325]; GNB2 (IntAct) [PMID 29961565]; GNG13 (IntAct/BioGRID) [PMID 32296183]; GNL1 (IntAct) [PMID 31413325]; GNPTAB (IntAct/BioGRID) [PMID 17043677, 31413325]; GOLGA2 (BIND/IntAct) [PMID 14623284, 31413325]; GOLGA3 (IntAct) [PMID 31413325]; GOLGA5 (IntAct) [PMID 31413325]; GOLGA6L9 (IntAct) [PMID 31413325]; GPANK1 (IntAct/BioGRID) [PMID 32296183]; GPR50 (BIND) [PMID 14623284]; GPRASP1 (IntAct) [PMID 31413325]; GPRASP2 (IntAct/BioGRID) [PMID 17043677, 31413325]; GPRASP3 (IntAct) [PMID 31413325]; GRIPAP1 (BIND/IntAct/BioGRID) [PMID 14623284, 29961565, 31413325, 32296183, 33961781]; GSK3B (BioGRID) [PMID 28727686]; GSN (IntAct/BioGRID) [PMID 29961565]; GTF3C2 (IntAct) [PMID 31413325]; GTF3C3 (IntAct) [PMID 31413325]; GTF3C4 (IntAct) [PMID 31413325]; GUSBP5 (BioGRID) [PMID 33961781].
DISC1 interacts with HAUS3 (BioGRID) [PMID 33961781]; HEATR1 (IntAct) [PMID 31413325]; HEATR3 (IntAct) [PMID 31413325]; HERC2 (IntAct/BioGRID) [PMID 17043677, 31413325, 33961781]; HERC2P2 (BioGRID) [PMID 17043677]; HEXIM1 (BioGRID) [PMID 29845934]; HIPK2 (IntAct) [PMID 31413325]; HLA-C (IntAct) [PMID 31413325]; HLA-DRB1 (IntAct) [PMID 31413325]; HMGXB3 (IntAct) [PMID 31413325]; HNRNPC (IntAct/BioGRID) [PMID 32296183]; HNRNPH2 (IntAct) [PMID 31413325]; HNRNPK (IntAct) [PMID 31413325]; HPS4 (IntAct) [PMID 31413325]; HSPH1 (IntAct) [PMID 31413325]; HUWE1 (IntAct) [PMID 31413325]; IDS (IntAct) [PMID 31413325]; IFT140 (IntAct) [PMID 31413325]; IFT172 (IntAct) [PMID 31413325]; IFT20 (IntAct/BioGRID) [PMID 17043677, 31413325, 32296183, 33961781]; IFT74 (IntAct/BioGRID) [PMID 31413325, 32296183]; IFT88 (IntAct) [PMID 31413325]; IGBP1 (IntAct) [PMID 31413325]; IGF2BP2 (IntAct) [PMID 31413325]; IGF2R (IntAct/BioGRID) [PMID 29961565].
DISC1 interacts with IGHMBP2 (IntAct) [PMID 31413325]; IKBIP (IntAct/BioGRID) [PMID 29961565]; IMMT (BIND/IntAct/DIP/BioGRID) [PMID 14623284, 17043677, 20880836, 31413325]; IMPDH2 (IntAct) [PMID 31413325]; ING5 (IntAct) [PMID 31413325]; INPP4A (IntAct) [PMID 31413325]; INTS10 (IntAct) [PMID 31413325]; INTS8 (IntAct) [PMID 31413325]; IPO7 (IntAct) [PMID 31413325]; IPO9 (IntAct/BioGRID) [PMID 29961565, 31413325]; IQCE (IntAct) [PMID 31413325]; IST1 (IntAct) [PMID 31413325]; ITCH (IntAct/BioGRID) [PMID 29961565]; ITGA1 (IntAct/BioGRID) [PMID 29961565]; ITGB8 (IntAct) [PMID 31413325]; ITIH2 (IntAct) [PMID 31413325]; ITM2B (IntAct) [PMID 31413325]; ITPR1 (IntAct) [PMID 31413325]; ITSN1 (BIND/IntAct/BioGRID/HPRD) [PMID 12812986, 22558309, 31413325]; JAK1 (IntAct/BioGRID) [PMID 29961565]; KALRN (BIND/IntAct/BioGRID) [PMID 14623284, 17043677, 31413325]; KANSL1 (IntAct/BioGRID) [PMID 17043677, 31413325]; KATNAL1 (BIND) [PMID 14623284]; KCNAB2 (IntAct) [PMID 31413325]; KCNQ5 (IntAct/BioGRID/HPRD) [PMID 12506198, 31413325].
DISC1 interacts with KCTD17 (IntAct/BioGRID) [PMID 29961565]; KDM4A (IntAct) [PMID 31413325]; KDM5B (IntAct) [PMID 31413325]; KDM5D (IntAct) [PMID 31413325]; KHDRBS1 (IntAct/BioGRID) [PMID 29961565, 31413325]; KIDINS220 (IntAct) [PMID 31413325]; KIF13A (IntAct) [PMID 31413325]; KIF1A (IntAct) [PMID 31413325]; KIF3A (IntAct/BioGRID) [PMID 17043677, 31413325]; KIF3C (IntAct/BioGRID) [PMID 17043677, 31413325]; KIF5C (IntAct) [PMID 31413325]; KIF7 (BioGRID) [PMID 33961781]; KIF9 (IntAct/BioGRID) [PMID 32296183]; KIFAP3 (IntAct/BioGRID) [PMID 17043677, 31413325]; KIFC3 (IntAct/BioGRID) [PMID 32296183]; KLC1 (IntAct) [PMID 31413325]; KLHL13 (IntAct) [PMID 31413325]; KLHL2 (IntAct) [PMID 31413325]; KLHL4 (IntAct) [PMID 31413325]; KLHL9 (IntAct) [PMID 31413325]; KMO (IntAct/BioGRID) [PMID 29961565]; KMT2B (IntAct) [PMID 31413325]; KNSTRN (IntAct) [PMID 31413325]; KPNA3 (IntAct) [PMID 31413325]; KPNB1 (IntAct) [PMID 31413325].
DISC1 interacts with KRT17 (IntAct) [PMID 31413325]; KRT34 (IntAct) [PMID 31413325]; KRT37 (BioGRID) [PMID 33961781]; KRT38 (BioGRID) [PMID 33961781]; LAMB1 (IntAct) [PMID 31413325]; LAMC1 (BioGRID) [PMID 33961781]; LAMP1 (IntAct/BioGRID) [PMID 29961565]; LANCL2 (IntAct) [PMID 31413325]; LARP7 (BioGRID) [PMID 29845934]; LARS1 (IntAct) [PMID 31413325]; LENG1 (IntAct/BioGRID) [PMID 32296183]; LIMA1 (IntAct/BioGRID) [PMID 29961565]; LIMD1 (BioGRID) [PMID 33961781]; LMNA (IntAct/BioGRID) [PMID 29961565]; LMTK2 (IntAct) [PMID 31413325]; LRP1B (IntAct) [PMID 31413325]; LRP4 (IntAct/BioGRID) [PMID 29961565]; LRRC8A (IntAct/BioGRID) [PMID 29961565]; LRRCC1 (IntAct) [PMID 31413325]; LSG1 (IntAct/BioGRID) [PMID 29961565]; LUC7L3 (IntAct) [PMID 31413325]; LUZP1 (IntAct/BioGRID) [PMID 29961565]; LYST (IntAct) [PMID 31413325]; MACF1 (IntAct/BioGRID) [PMID 17043677, 31413325]; MAP1A (IntAct/BioGRID/HPRD) [PMID 12812986].